Organism: Homo sapiens
Source: Harmonizome dataset GO Cellular Component Annotations 2023
Set type: cellular component
Association: gene-cellular component associations from curated gene annotations
Measurement: association by literature curation

Genes (31):
AHI1, ARL13A, ARL13B, BBS4, C1orf115, CEP89, CFAP69, CFAP96, DRD1, DRD2, DRD5, DYNLL2, HYLS1, IFT122, IFT88, IFTAP, MBD1, MCHR1, NPHP4, PHYH, PKD1L1, PKD2, PKD2L1, RAB8A, SEPTIN2,
SEPTIN7, SEPTIN9, SSTR3, TTC8, TULP3, WDR19

Set: non-motile cilium
Link: http://amigo.geneontology.org/amigo/term/GO:0097730
